# larval metathoracic CCAP neuron

Organism: Drosophila melanogaster
Source: Alliance of Genome Resources curated wild-type expression

Larval neuron that expresses CCAP (Crustacean cardioactive peptide) (FBgn0039007) and Bursicon (FBgn0038901), and whose soma is located in the ventral metathoracic neuromere, approximately at the height of the VL fascicle (Santos et al., 2007). There are two of these cells per hemineuromere (Santos et al., 2007), one interneuron and one efferent neuron.

Genes expressed here (2):
- Burs (Bursicon): (prepupal stage, in situ reporter) PMID:26401953
- CCAP (Crustacean cardioactive peptide): (P-stage, in situ reporter) PMID:23914156; (third instar larval stage, in situ reporter) PMID:23914156

Identifier: FBbt:00111330
Synonyms: CCAP/burs T3 neuron; CCAP/bursicon T3 neuron; larval CCAP T3 thoracic neuron
Parent terms: is a metathoracic neuron; is a larval thoracic CCAP neuron
